Gene list: Monoamine GPCRs(Mus musculus)
Species: Mus musculus (genes given as human orthologs)
Database: Harmonizome dataset WikiPathways Pathways
Link: http://www.wikipathways.org/instance/WP570_r72043
Set type: pathway

Genes (32):
DRD1, CHRM2, HTR1D, HTR4, CHRM5, HTR2B, CHRM4, HTR1F, DRD4, CHRM3, ADRA2A, HTR2C, DRD3, ADRB1, HRH2, HRH1, CHRM1, DRD2, ADRB2, HTR5A, HTR1B, ADRA1B, ADRB3, ADRA1D, HTR2A,
ADRA2C, HTR7, ADRA1A, HTR6, ADRA2B, HTR1A, DRD5
